Organism: Homo sapiens
Source: ChEA3 tissue library, skin
Content: genes co-expressed with the factor in samples of this tissue

Co-expressed genes (300):
SGPP2, NCOA6, PHACTR4, KIAA1217, CTAGE15, PRRC2C, ATF7, PPP1R10, GATAD2B, LRRFIP1, HMGB1P23, PLAGL2, HIVEP1, CTTNBP2NL, CXCL17, TMEM131, MXD1, DUSP18, MAPK6P3, ERP27, UBQLN2, RCOR1, E2F8, RPL7P32, OR8R1P,
MICAL2, AKAP14, USF3, SLC34A2, RNFT1P2, ZBTB21, RAP1A, FRRS1, DTX2P1, ZFP36, ARHGAP32, PTPRT, RP11-1277A3.2, SERTAD2, RP11-129G17.2, TP63, MED21, SOX7, ZNF474, AQP4, HIVEP2, ENO4, RPL29P3, NUP214, ZSCAN5DP,
MUC4, AP000687.1, AC021106.1, KLF7, CYCSP38, AC104978.1, PRDX3P4, KIR2DL4, LATS1, BHLHE40, RP5-1092L12.2, OR5P1P, DNAH9, ZDHHC20P3, MT-ND4L, PRELID3BP5, WASF2, UQCRFS1P3, CDH26, NUMB, RP11-550I15.1, OR7E155P, RP3-382I10.2, OR10D1P, LRRC18,
NANOGP4, CYP2C8, SFTPA1, CYP2B7P, MRPS36P4, B3GNT5, RP11-366L18.1, DSCAML1, AC114812.9, RP11-434C1.6, RP11-141C7.3, RP11-382A20.1, SRSF9P1, PGLYRP3, SPAG6, C11orf16, WFDC6, MTSS1, MAP3K19, RP4-735N21.1, CIMIP2B, AC114812.10, PPP1R13B, AC018641.7, RPEL1,
CENPUP2, UBIAD1, NME8, MAX, EHF, AFF4, S100A7A, MTCO1P21, NCAPGP2, RP11-794P6.2, CCDC187, ENPP7P10, KLK13, DRC1, ATXN7, SAXO2, AC069513.1, CRYBG1, TUBA4B, WDR38, RSPH1, KDM6B, CNFN, DNAAF1, SPEN,
ANKRD66, GTF3AP2, SMAD1, RP11-715G15.2, PIH1D2, CFAP77, NPM1P24, C1orf87, PLEKHG7, WASL, UTP3, NUTM2F, NECTIN1, STOML3, SLC44A4, MORN5, RP11-553D4.2, SPEF2, LRRC23, SERPINB8, CFAP46, CFAP58, SNTN, GOLGA2P3Y, WDR49,
RPS3AP47, LRRC37A16P, SLC12A6, ALOX12B, OTUD4, OR52B4, GJB2, OR7E37P, SEC24B, HSP90AB3P, LRGUK, THAP12P7, EGFEM1P, DDI2, EFCAB14, OR7E36P, SLC31A1, TMPRSS11D, BLNK, NUS1P2, RBBP6, SCGB3A1, FAM81B, CXCR2, TPM3P7,
EGFR, CFAP99, VWA3B, WNK1, SDR42E1, MUC16, GAREM1, CSNK1G1, CA10, SLC26A9, TCP11X2, KATNBL1P6, ZDHHC11B, DRC7, WFDC2, AC124914.3, EP300, ST13P20, CFAP206, RAD50, ZNF552, ERICH3, NCOA7, PTBP3, KRT16P2,
RP11-274B21.2, CEACAM5, RPP38, NIPBL, WIPF2, ESRP1, COQ10A, MS4A15, SPAG17, C12orf56, VN1R21P, SP2, HNRNPDP1, RP11-112L18.1, RASSF6, PTP4A1, CCDC180, VRK2, DICER1, NIPAL4, CDK12, PCDHGC4, ENKUR, RAB25, ABCA12,
EPHX3, DNAJC19P5, HLA-J, TPT1P12, PRDM2, CCDC60, ITSN2, AIG1P1, PDCD10, KRT18P68, CASP14, AC073464.11, CDCP1, SETP14, ANKDD1B, ERRFI1, DCP1A, KIAA0825, THUMPD3, DNAH3, SPRR2B, ZFP36L1, HMGB3P7, SETD5, SCAF4,
RP4-733B9.1, SERPINI2, CAMSAP2, CFAP47, KLF3, KB-1562D12.3, EHBP1, SPDYE2, CNTNAP3P2, RP11-311B14.1, RP11-288C17.3, KDM1B, RP11-428G5.6, GFAP, OR2D2, LMLN, TUBBP9, RP11-159F24.2, CP, USB1, RP11-255E6.5, DTHD1, BMAL2, LRRFIP1P1, MTHFD1P1,
CFAP52, ZC3H15, CFAP210, TANC2, MAST4, NDE1, FKBP1AP2, ZNF185, PROSER1, RP11-21M7.2, DYDC2, DNAH6, PTAFR, CDHR3, PLP2, DNAH5, TRAF6, CAPSL, OTX1, PLEKHS1, SOWAHC, CHMP4C, GPX3, TCP11X1, SCGB1A1

Transcription factor: MTF1 (metal regulatory transcription factor 1)
